# atrial heart septal defect 4

Organism: Homo sapiens
Source: Alliance of Genome Resources disease annotations
Evidence codes: IAGP association of genotype and phenotype

An atrial heart septal defect type 4 that has material basis in mutation in the TBX20 gene.

Associated genes (1):
- TBX20 (T-box transcription factor 20): implicated, IAGP

Identifier: DOID:0110109
Synonyms: ASD4; atrial septal defect 4; TBX20-related condition; TBX20-RELATED DISORDER
Parent terms: is a atrial heart septal defect; is a genetic disease
